Phenotype: abolished protein localization to nucleus during meiotic anaphase II
Species: Schizosaccharomyces pombe
Database: PomBase single-locus phenotype annotations
Description: A cell phenotype in which the localization of a protein to the nucleus is abolished during anaphase of the second meiotic nuclear division.
Identifier: FYPO:0003451
Synonyms: abolished protein localisation to nucleus during meiotic anaphase II; abolished protein localization to nucleus during anaphase II; protein localization to nucleus abolished during meiotic anaphase II
Parent terms: is a abolished protein localization to nucleus

Genes whose perturbation gives this phenotype (3):
- spo5 (meiotic RNA-binding protein 1): spo5delta (deletion, microscopy) PMID:20970342
- cuf2 (Cu metalloregulatory transcription factor Cuf2): cuf2-R19Q (amino_acid_mutation, Not assayed or wild type, microscopy) PMID:23628763
- spo4 (serine/threonine protein kinase (DDK family) Spo4): spo4delta (deletion, microscopy) PMID:20970342
